Gene set: Enterovirus B 3D
Species: Homo sapiens
Database: Enrichr library Virus-Host PPI P-HIPSTer 2020
Set type: human proteins that interact, or are predicted to interact, with a virus or viral protein
Resource: http://phipster.org/

Genes (53):
- ACBD7 (acyl-CoA binding domain containing 7)
- APP (amyloid beta precursor protein)
- ATM (ATM serine/threonine kinase)
- ATP1B1 (ATPase Na+/K+ transporting subunit beta 1)
- BAG3 (BAG cochaperone 3)
- BRCA1 (BRCA1 DNA repair associated)
- CAND1 (cullin associated and neddylation dissociated 1)
- CD55 (CD55 molecule (Cromer blood group))
- CD8A (CD8 subunit alpha)
- CDK2 (cyclin dependent kinase 2)
- CTNNB1 (catenin beta 1)
- CUL1 (cullin 1)
- CUL3 (cullin 3)
- CXADR (CXADR cell adhesion molecule)
- EGFR (epidermal growth factor receptor)
- ELAVL1 (ELAV like RNA binding protein 1)
- ESR1 (estrogen receptor 1)
- EZR (ezrin)
- GRB2 (growth factor receptor bound protein 2)
- H2AC1 (H2A clustered histone 1)
- H2AC11 (H2A clustered histone 11)
- H2AC12 (H2A clustered histone 12)
- H2AC14 (H2A clustered histone 14)
- H2AC18 (H2A clustered histone 18)
- H2AC20 (H2A clustered histone 20)
- H2AC21 (H2A clustered histone 21)
- H2AC25 (H2A clustered histone 25)
- H2AC4 (H2A clustered histone 4)
- H2AC6 (H2A clustered histone 6)
- H2AC7 (H2A clustered histone 7)
- H2AJ (H2A.J histone)
- H2AX (H2A.X variant histone)
- H4C1 (H4 clustered histone 1)
- HBM (hemoglobin subunit mu)
- HSPA4 (heat shock protein family A (Hsp70) member 4)
- ING2 (inhibitor of growth family member 2)
- MSN (moesin)
- NPM1 (nucleophosmin 1)
- RAD23B (RAD23 nucleotide excision repair protein B)
- SFN (stratifin)
- SKP1 (S-phase kinase associated protein 1)
- SMARCA5 (SNF2 related chromatin remodeling ATPase 5)
- STAT3 (signal transducer and activator of transcription 3)
- SUMO2 (small ubiquitin like modifier 2)
- TERF2 (telomeric repeat binding factor 2)
- TP53 (tumor protein p53)
- TRIB3 (tribbles pseudokinase 3)
- UBC (ubiquitin C)
- YWHAB (tyrosine 3-monooxygenase/tryptophan 5-monooxygenase activation protein beta)
- YWHAG (tyrosine 3-monooxygenase/tryptophan 5-monooxygenase activation protein gamma)
- YWHAH (tyrosine 3-monooxygenase/tryptophan 5-monooxygenase activation protein eta)
- YWHAQ (tyrosine 3-monooxygenase/tryptophan 5-monooxygenase activation protein theta)
- YWHAZ (tyrosine 3-monooxygenase/tryptophan 5-monooxygenase activation protein zeta)
